# positive regulation of mesodermal cell fate specification

Organism: Mus musculus
Source: Gene Ontology annotations
Aspect: biological process
Evidence codes: IEA electronic annotation; ISO sequence orthology

Any process that activates or increases the frequency, rate or extent of mesoderm cell fate specification.

Genes annotated directly (1):
- Wnt3a (WNT family member 3A): involved in, IEA; ISO

Identifier: GO:0048337
Synonyms: up regulation of mesodermal cell fate specification; up-regulation of mesodermal cell fate specification; upregulation of mesodermal cell fate specification
Parent terms: is a positive regulation of cell fate specification; is a regulation of mesodermal cell fate specification; is a positive regulation of mesodermal cell differentiation
Regulates: positively regulates mesodermal cell fate specification
